Gene list: PMC8488223-Table 1.XLSX-UP MX Fold 2-Ensembl
Species: Homo sapiens
Database: Enrichr library Rummagene signatures
Study: PMC8488223
Set type: gene sets mined from supplementary tables of open-access papers
Resource: https://rummagene.com/

Labelled up (1316):
AARS1, ABCD3, ABHD12, ABITRAM, ABRAXAS2, ACAD8, ACAP3, ACOX2, ACP1, ACTL6A, ACVR1, ACVR2B, ADAM8, ADAT2, ADCK5, ADI1, ADK, ADNP2, ADPRS, AFF2, AGO3, AGPAT4, AIMP2, AKAP10, AKAP17A,
AKAP17BP, AKT1S1, ALDH6A1, ALDH9A1, ALG10, ALG10B, ALKBH3, AMACR, AMDHD2, AMOTL1, AMZ2, ANAPC11, ANGEL1, ANKFY1, ANKH, ANKMY2, ANKRD11, ANKRD13B, ANKS1B, ANXA4, AP3M2, AP3S1, AP4E1, APBA2, APBA3,
APIP, APOBR, APOL6, APPBP2, AQR, ARAP2, ARAP3, ARFRP1, ARHGAP12, ARHGEF10, ARHGEF11, ARHGEF12, ARHGEF9, ARL13B, ARL2BP, ARL6IP4, ARMC7, ASAP1, ASB8, ASCC1, ASCC3, ASF1A, ASF1B, ASPSCR1, ATF1,
ATF3, ATF6, ATF7, ATG2A, ATG2B, ATG4C, ATMIN, ATP11B, ATP13A2, ATP5F1C, ATP6V0C, ATP6V0D2, ATXN2, AXIN1, B3GNT5, B4GALT2, BBC3, BBS4, BCL2L2, BLTP3B, BMAL2, BMI1, BMP1, BMP2K, BORCS6,
BRD8, BRI3, BRIP1, BRWD3, BTF3L4, BUD23, BUD31, C5AR2, CABIN1, CABLES1, CAMK1D, CAMLG, CAMSAP2, CAMTA1, CARHSP1, CARM1, CARS1, CBFA2T2, CBX1, CBX8, CCAR1, CCDC124, CCDC134, CCDC138, CCDC150,
CCDC174, CCDC22, CCDC61, CCDC71, CCDC88B, CCDC9, CCDC92, CCDC93, CCNDBP1, CCNG2, CCNH, CCNL1, CCNYL1, CCNYL2, CCNYL3, CCPG1, CCR1, CCSER2, CCZ1, CCZ1B, CD109, CD300E, CD33, CD74, CD84,
CDC123, CDC23, CDC25B, CDC73, CDK14, CDK17, CDK8, CDKN1A, CDYL, CEP120, CEP131, CEP135, CEP152, CEP19, CEP20, CEP63, CEP78, CEP83, CFAP97, CFDP1, CHAF1B, CHCHD4, CHD1, CHIC2, CHM,
CHMP2A, CHMP2B, CHPF, CHRFAM7A, CHRNA7, CHRNB2, CIB1, CIZ1, CKS1B, CLEC12A, CLEC2D, CLHC1, CLIP1, CLMN, CLN3, CLN5, CLPB, CLPX, CLSTN3, CLTB, CNOT12, CNOT3, COG4, COG6, COG7,
COL11A2, COL4A2, COMMD1, COMMD10, COMMD3, COMMD3-BMI1, COPRS, COPS3, COPS4, COPS5, COPZ1, COQ5, COQ9, COX11, CPEB4, CPNE5, CPNE8, CPPED1, CPVL, CR1, CR1L, CRAT, CREB3, CRIPT, CRLF2,
CRYBG3, CSF2RB, CSNK1G3, CSPP1, CST7, CTH, CTIF, CTNS, CTU1, CUEDC2, CUTC, CUX1, CWC25, CWF19L1, CYB561A3, CYB561D1, CYB561D2, CYB5A, CYB5B, CYB5D1, CYB5R4, CYB5R5, CYFIP2, CYP20A1, CYP2R1,
CYSLTR1, CYTH1, CYTH2, CYTH4, DAB2, DAGLB, DBP, DBR1, DCAF10, DCAF15, DCAF4, DCAF4L1, DCAF4L2, DCAKD, DCP1A, DCP1B, DCTN1, DDB2, DDIT3, DDIT4, DEDD, DELE1, DENND10, DENND10P1, DENND11,
DENND4C, DFFA, DGAT1, DGCR2, DGKQ, DHRS11, DIP2A, DLG4, DLST, DNAJC10, DNAJC11, DNAJC16, DNAJC27, DNAJC5, DNASE2, DNM1L, DNMBP, DNMT3B, DNPEP, DOCK4, DOCK9, DPAGT1, DPF2, DPY19L4, DPY30,
DRAM1, DRAP1, DRG1, DSN1, DSTN, DSTYK, DTD2, DTNBP1, DUS1L, DUSP10, DUSP5, DVL1, DVL1P1, DYNC1LI1, DYNLL2, DYNLT3, DYRK3, DYRK4, DYSF, E4F1, EARS2, ECI1, ECT2, EDF1, EEF1AKMT3,
EEF1E1, EEIG2, EFCAB7, EHBP1, EIF1B, EIF2B3, EIF3C, EIF3CL, EIF4EBP1, EIF5A, EIF5AL1, ELOF1, ELP3, ELP5, EMILIN2, EML3, ENAH, ENDOG, ENTPD1, ENTR1, EOGT, ERAL1, ERCC6L2, ERCC8, ERI2,
ERMARD, ESCO1, ESRRA, ETHE1, ETNK1, ETS2, EVI5L, EXO1, EXOC1, EXOSC3, EXOSC9, EXT2, F2RL3, FADD, FAM120A, FAM161B, FAM171A2, FAM174C, FAM204A, FAM220A, FAM220BP, FAM222B, FAM234A, FAM3A, FAM76B,
FANCC, FAR1, FAU, FBH1, FBN1, FBRSL1, FBXL14, FBXL5, FBXO10, FBXO11, FBXO21, FBXO30, FBXO38, FBXO4, FBXO46, FBXW7, FBXW9, FCF1, FCGR2A, FDFT1, FDX1, FEZ2, FGR, FHIP2A, FHIP2B,
FIS1, FKBP2, FKRP, FKTN, FLII, FMNL3, FNDC3A, FOCAD, FOXF1, FOXJ2, FOXJ3, FOXP1, FOXRED1, FPGT, FRA10AC1, FRMD3, FRRS1, FRY, FSCN1, FSD1L, FUBP3, FXR1, FYB1, GAB2, GAB4,
GABBR1, GADD45B, GAK, GAL, GALE, GARRE1, GAS2L1, GATAD1, GATD1, GATD3, GBP5, GCAT, GCFC2, GET3, GFPT1, GGCX, GGPS1, GIMAP1, GINM1, GIPC1, GLE1, GMDS, GNG10, GNG2, GNG5,
GNG5B, GOLGA5, GOT1, GPAM, GPATCH2L, GPATCH3, GPHN, GPN3, GPR137, GPS2, GPSM3, GPT2, GRHPR, GRPEL2, GSAP, GSK3A, GTF2H1, GTF3C3, GTPBP2, GTPBP3, GUF1, H1-3, HACD2, HAPSTR1, HAUS4,
HAUS8, HCCS, HCST, HEATR5B, HEBP2, HERC4, HGSNAT, HIVEP1, HK3, HOXA10, HROB, HSF2, HSPBAP1, HSPE1, IDH3B, IFFO1, IFIT3, IFT122, IFT46, IFT57, IGF2BP3, IGFBP2, IL18R1, IL1RAP, IL22RA2,
IL31RA, IL6ST, IMP4, INO80C, INTS12, INTS6L, IP6K1, IQCB1, IQGAP3, IRAK2, ITFG2, ITGA3, ITGA7, ITGAX, ITPK1, ITPKC, ITPR2, JADE1, JUP, KANSL1, KAT14, KAT5, KCNE3, KCNQ1, KCNQ5,
KCTD1, KDM3A, KDM5B, KDM6A, KDM7A, KHK, KHNYN, KIF13B, KIF16B, KIF1B, KIF21A, KIF24, KIFAP3, KIFBP, KIFC2, KLC4, KLF9, KLHDC2, KLHDC4, KLHL24, KLHL35, KMO, KMT5C, KNOP1, KRTCAP2,
KTI12, LAMP5, LAMTOR3, LANCL2, LARS2, LATS2, LCORL, LETM2, LETMD1, LILRA5, LIMD2, LINGO3, LMF2, LMO4, LONP1, LONP2, LPGAT1, LPIN2, LRBA, LRCH4, LRIG2, LRRC25, LRRC57, LRSAM1, LRTOMT,
LTBP2, LTN1, LUC7L, LUC7L2, LY75, LY75-CD302, LYN, LYRM7, LYSET, LZTFL1, LZTR1, LZTS1, MACO1, MACROD1, MAD2L1BP, MAD2L2, MAML2, MANF, MAP1LC3B, MAP1LC3B2, MAP2K5, MAP3K20, MAP3K3, MAP3K7, MAPDA,
MARCHF5, MARS2, MBD2, MBNL2, MBTD1, MCOLN1, MCRIP1, MCRIP2, MCUB, MDM4, MEA1, MED13L, MEMO1, METTL1, METTL14, METTL26, METTL3, METTL5, MEX3C, MFGE8, MFSD6, MICA, MICAL1, MICAL3, MICALL1,
MICB, MIEN1, MINDY2, MIPEP, MITF, MLST8, MLYCD, MMGT1, MMP14, MNT, MON1A, MPI, MPV17, MPV17L2, MRGBP, MROH6, MRPL20, MRPL23, MRPL28, MRPL32, MRPL39, MRPL40, MRPL43, MRPL55, MRPL9,
MRPS2, MRPS30, MS4A4A, MS4A4E, MSL2, MSL3, MT1X, MT2A, MTHFD2, MTHFR, MTMR10, MTMR14, MVB12A, MVD, MVP, MXRA7, MYBPH, MYO1E, MZT2A, MZT2B, N4BP2, NAAA, NADSYN1, NAGK, NAGPA,
NARS2, NAT1, NAT10, NAT2, NBAS, NCBP2AS2, NCEH1, NCOA3, NCOA5, NDUFA12, NDUFA2, NDUFC2, NDUFC2-KCTD14, NDUFS4, NEIL2, NEURL1B, NFE2L1, NFIL3, NFKBIA, NGLY1, NHLRC3, NHS, NIPAL2, NKAP, NKIRAS2,
NLRX1, NMRAL1, NOC3L, NOC4L, NOD2, NOP58, NOSIP, NPDC1, NPRL3, NR1D2, NR2F6, NRBP1, NRP1, NSDHL, NT5C3A, NTMT1, NUDT16, NUMB, NXF1, NXT1, OARD1, OAS3, OLFML2B, OMA1, OPA3,
ORAI3, ORC2, ORMDL2, OSER1, OTUD3, OTUD7B, OVCA2, OXSM, P2RX7, P2RY2, PAFAH2, PAK1, PALD1, PALM, PANK4, PAQR3, PAQR8, PARVB, PAX5, PBDC1, PBXIP1, PCK2, PCMTD2, PCYOX1, PCYT1A,
PDCD4, PDE1B, PDE4DIP, PDE9A, PDIK1L, PDLIM2, PDLIM5, PDP1, PDRG1, PDSS1, PEF1, PELI2, PEX26, PFDN2, PFDN4, PFDN6, PGBD5, PHAF1, PHGDH, PHIP, PHLDA1, PHLDB3, PHLPP2, PHYH, PHYKPL,
PI4K2A, PINX1, PITRM1, PIWIL4, PKD1, PLA2G6, PLAGL1, PLAU, PLCB1, PLCG2, PLEKHF1, PLEKHM2, PLPP5, PMAIP1, PMF1, PMF1-BGLAP, PMS2, PNPLA1, PODXL, POFUT2, POGLUT1, POLB, POLDIP2, POLL, POLR2F,
POLR2H, POLR2M, POLR3H, POMGNT2, POP7, POR, PPCS, PPDPF, PPHLN1, PPIL2, PPM1A, PPM1D, PPM1K, PPM1L, PPP1R12A, PPP1R12B, PPP1R15A, PPP1R16A, PPP1R35, PRAF2, PRDM1, PRDM15, PRKAG2, PRKCI, PRKD2,
PRKX, PRKY, PRMT7, PROCR, PRPF38A, PRPF38B, PRPF4, PRPSAP1, PSAT1, PSD3, PSEN2, PSMB5, PSMC4, PTBP2, PTGER4, PTPA, PTPN14, PTPN22, PTPRA, PTPRG, PTTG1, PTTG2, PTTG3P, PUS7L, PUSL1,
QTGAL, QTMAN, QTRT1, R3HDM2, RAB28, RAB40C, RAB5A, RAB5B, RAB8B, RABEP2, RAD54L, RAI1, RALGAPA1, RAMAC, RAMACL, RANBP6, RAP2C, RBM15, RBM28, RBM41, RBM42, RBM45, RBM4B, RBM5, RBM7,
RBMX, RBSN, RC3H2, RECQL4, REPS1, RERE, REXO5, RFC5, RFFL, RFK, RFX2, RFXANK, RGS1, RGS18, RHBDD2, RHBDF2, RHOC, RHOT2, RIMS3, RINL, RIOK3, RMND5B, RNF121, RNF167, RNF26,
RNF34, RNF38, RNF41, RNPEPL1, RNPS1, RP9, RPAIN, RPAP1, RPF1, RPIA, RPL30, RPL36A, RPL37, RPS21, RPS24, RPS27, RPS27L, RPS6KB2, RPS6KC1, RRAGA, RRAGD, RRAS, RTL8A, RTL8B, RTL8C,
RTN2, RTN4RL2, RUBCN, RUFY1, RUMY1, RUMY2, RUMY3, RUMY4, RUNDC1, RUSC1, RUVBL1, RWDD4, RXRB, RYBP, SAC3D1, SACK1G, SAMD4B, SAMM50, SAP30L, SARS1, SAT2, SCAMP5, SCHIP1, SCMH1, SCN8A,
SCYL3, SDAD1, SDCCAG8, SDHA, SDS, SDSL, SEC62, SEL1L3, SELENON, SEMA4A, SENP5, SERINC2, SERPINE2, SERTAD2, SESN2, SEZ6L2, SF3A2, SFMBT1, SGO1, SGSM3, SH2D3C, SH3RF3, SHARPIN, SHC1, SHMT1,
SHROOM2, SIDT2, SIGLEC6, SIK2, SIK3, SIPA1L1, SIPA1L2, SIPA1L3, SIRPB1, SIRPG, SKI, SLAIN2, SLC10A7, SLC12A2, SLC15A4, SLC16A5, SLC1A4, SLC20A2, SLC25A13, SLC25A19, SLC25A25, SLC25A35, SLC27A4, SLC31A2, SLC33A2,
SLC35A5, SLC35F2, SLC37A2, SLC37A4, SLC38A2, SLC38A9, SLC39A13, SLC39A9, SLC41A2, SLC41A3, SLC45A4, SLC48A1, SLC67A1, SLC7A1, SLCO4C1, SLFN5, SLK, SLU7, SMAD7, SMC6, SMCO4, SMDT1, SMG8, SMIM15, SMOX,
SMYD3, SNF8, SNIP1, SNRNP27, SNRNP35, SNRPD2, SNX13, SNX18, SNX20, SOBP, SOCS5, SOCS7, SORBS3, SOS2, SP2, SPATA20, SPIN4, SPOCD1, SPOCK1, SPOUT1, SPTSSA, SRD5A1, SRD5A3, SREBF1, SRGAP2,
SRPRB, SRRM1, SSBP1, SSX2IP, ST6GAL1, STK16, STK36, STMP1, STOML1, STRN, STX11, SUCO, SUV39H2, SYNC, TAF10, TAF11, TAF1A, TAF4B, TANC2, TARS3, TBC1D22B, TBC1D25, TBC1D8, TBC1D9B, TBCD,
TBCK, TBP, TCEA2, TCF7L2, TDP1, TDRD7, TDRKH, TEAD3, TECPR2, TFPT, TGFBR3, TGM5, THAP4, THEM4, THRA, TICRR, TIMM17B, TIMM44, TIMP2, TINF2, TK2, TLCD3A, TLK2, TLN2, TLR7,
TM9SF4, TMBIM4, TMCC1, TMCO4, TMED3, TMEM128, TMEM140, TMEM14B, TMEM14C, TMEM14DP, TMEM14EP, TMEM161A, TMEM18, TMEM185A, TMEM208, TMEM229B, TMEM242, TMEM268, TMEM39B, TMEM41B, TMEM50A, TMEM53, TMEM63B, TMEM63C, TMEM64,
TMEM68, TNFRSF14, TNKS, TOB2, TOM1, TOMT, TONSL, TOR2A, TOX4, TP53I11, TPMT, TPP1, TPRA1, TRAF1, TRAF3IP2, TRAPPC1, TRAPPC11, TRAPPC5, TREM1, TRIB3, TRIM33, TRIM35, TRIM37, TRIM44, TRIM71,
TRIM9, TRIOBP, TRIP10, TRMT1L, TRMT5, TRPM7, TRUB1, TRUB2, TSC22D1, TSEN15, TSPAN17, TSSC4, TTC1, TTC19, TTC21B, TTC33, TTL, TTLL5, TUBGCP5, TUT1, TVP23B, TVP23C, TVP23C-CDRT4, TXNDC12, TXNIP,
TXNL4B, U2SURP, UACA, UBA5, UBE2H, UBE2J2, UBE2W, UBLCP1, UBR2, UBXN2A, UBXN8, UCHL3, UCK1, UFL1, UFM1, UGDH, UIMC1, UNC119B, UNC13A, UNC50, UPF3A, UPK3BL1, UQCC2, UQCRB, UROS,
USP15, USP25, USP30, USP31, USP32, USP38, USP6, USP8, VANGL1, VEGFA, VEZT, VHL, VLDLR, VMA22, VPS13D, VPS26B, VPS28, VPS35L, VPS45, VPS4A, VPS52, VRK2, VTI1B, VWA5A, VWA8,
WDHD1, WDR37, WDR4, WDR62, WIPF2, WIZ, WRAP53, WTAP, WWP1, XPNPEP3, XRCC1, XRCC2, XRN1, XRRA1, XTBD1, XYLT2, YIPF2, YLPM1, YPEL5, YTHDF1, ZBTB21, ZBTB22, ZBTB24, ZBTB35, ZBTB48,
ZBTB7A, ZC3H14, ZCCHC7, ZCCHC8, ZDHHC12, ZDHHC13, ZDHHC16, ZDHHC4, ZFAT, ZFP62, ZFPL1, ZFYVE19, ZFYVE28, ZGPAT, ZGRF1, ZMYM5, ZMYND8, ZNF117, ZNF180, ZNF182, ZNF185, ZNF235, ZNF248, ZNF25, ZNF260,
ZNF266, ZNF274, ZNF277, ZNF282, ZNF319, ZNF324, ZNF324B, ZNF35, ZNF362, ZNF414, ZNF436, ZNF45, ZNF469, ZNF490, ZNF526, ZNF561, ZNF562, ZNF595, ZNF609, ZNF618, ZNF628, ZNF689, ZNF7, ZNF708, ZNF716,
ZNF718, ZNF726, ZNF728, ZNF732, ZNF740, ZNF746, ZNF777, ZNF791, ZNF865, ZNF90, ZNRD2, ZRANB1, ZRSR2, ZRSR2P1, ZXDA, ZXDB
